SREBP signaling pathway
Saccharomyces cerevisiae S288C, Gene Ontology annotations

The series of molecular signals from the endoplasmic reticulum to the nucleus generated as a consequence of decreased levels of one or more sterols (and in some yeast, changes in oxygen levels) and which proceeds through activation of a sterol response element binding transcription factor (SREBP) to result in up-regulation of target gene transcription.

Identifier: GO:0032933
Synonyms: endoplasmic reticulum to nucleus sterol response pathway; endoplasmic reticulum-nuclear sterol response pathway; ER to nucleus sterol response pathway; ER-nuclear sterol response pathway; positive regulation of sterol regulatory element binding protein target gene transcription; positive regulation of sterol regulatory element binding protein target gene transcription involved in sterol depletion response
Parent terms: is a ER-nucleus signaling pathway; is a cellular response to sterol depletion
Aspect: biological process
Evidence codes: IBA biological aspect of ancestor

Genes annotated directly (1):
- DSC3 (Dsc3p): involved in, IBA
